# Cornelia de Lange syndrome 6

Organism: Caenorhabditis elegans
Source: Alliance of Genome Resources disease annotations
Evidence codes: IEA electronic annotation

A Cornelia de Lange syndrome characterized by malformations affecting multiple systems that has material basis in heterozygous mutation in the BRD4 gene on chromosome 19p13.

Associated genes (1):
- bet-1 (Bromodomain-containing protein bet-1): implicated via orthology, IEA based on BRD4 (Hsa)

Identifier: DOID:0060970
Synonyms: CDLS6
Parent terms: is a autosomal dominant disease; is a Cornelia de Lange syndrome
